# uterine epithelial cell

Organism: Caenorhabditis elegans
Source: Alliance of Genome Resources curated wild-type expression

cell of the epithelia of uterus.

Genes expressed here (13):
- cdt-1 (CDT1 Geminin-binding domain-containing protein): (Nematoda Life Stage, in situ reporter) PMID:35192608
- egl-4 (cGMP-dependent protein kinase;cGMP-dependent protein kinase egl-4): (Nematoda Life Stage, immunohistochemistry) PMID:21573134
- egl-43 (Zinc finger protein egl-43): (Nematoda Life Stage, expression assay) PMID:32203506
- ets-10 (ETS class transcription factor): (L4 larva Ce, in situ reporter) PMID:31242447; (adult Ce, in situ reporter) PMID:31242447
- fos-1 (Transcription factor fos-1): (Nematoda Life Stage, in situ reporter) PMID:15960981
- lin-26 (Transcription factor lin-26): (Nematoda Life Stage, immunohistochemistry) PMID:28135265
- mcm-7 (DNA replication licensing factor MCM7): (Nematoda Life Stage, expression assay) PMID:35192608
- pat-3 (Integrin beta pat-3): (Nematoda Life Stage, in situ reporter) PMID:28135265
- scyl-1 (Protein kinase domain-containing protein): (Nematoda Life Stage, in situ reporter) PMID:32314960
- tln-1 (FERM domain-containing protein;I/LWEQ domain-containing protein;Talin central domain-containing protein): (Nematoda Life Stage, in situ reporter) PMID:28135265; (Nematoda Life Stage, immunohistochemistry) PMID:28135265
- vglu-2 (Major facilitator superfamily (MFS) profile domain-containing protein): (adult Ce, expression assay) PMID:31776169; (larva Ce, expression assay) PMID:31776169
- wsp-1 (CRIB domain-containing protein): (Nematoda Life Stage, expression assay) PMID:30348801
- Y45F10C.2 (UPF0375 protein Y45F10C.2): (Nematoda Life Stage, in situ reporter) PMID:21573134

Further genes annotated to more specific terms (134):
- aat-1 (Large neutral amino acids transporter small subunit 1)
- aff-1 (Cell fusion protein aff-1)
- ags-3 (Activator of G protein signaling;TPR_REGION domain-containing protein;Tetratricopeptide repeat protein 28)
- apl-1 (Amyloid-beta-like protein)
- ben-1 (Tubulin beta chain)
- bro-1 (Core-binding factor subunit beta homolog bro-1)
- cdh-3 (Cadherin-3)
- cdk-4 (Cyclin-dependent kinase 4 homolog)
- ced-5 (Dedicator of cytokinesis protein 1)
- ceh-63 (Homeobox protein ceh-63)
- cgef-1 (DH domain-containing protein)
- cht-3 (Chitinase-like protein C25A8.4)
- ckb-2 (Choline kinase B2)
- cls-1 (Protein CLASP-1)
- cog-1 (Homeobox domain-containing protein)
- csb-1 (DNA repair and recombination protein RAD54-like)
- ctsa-1.1 (Serine carboxypeptidase ctsa-1.1)
- dcar-1 (G-protein coupled receptors family 1 profile domain-containing protein)
- dhs-21 (L-xylulose reductase)
- dock-11 (DOCKER domain-containing protein;PH domain-containing protein)
- dog-1 (Helicase ATP-binding domain-containing protein)
- ect-2 (Protein ECT2)
- egl-13 (HMG box domain-containing protein;Transcription factor egl-13)
- egl-17 (uncharacterized protein)
- egl-21 (Carboxypeptidase E)
- egl-26 (Egg-laying defective protein 26)
- egl-3 (Neuroendocrine convertase 2)
- egl-38 (Paired box protein 5 homolog)
- ephx-1 (SH2 domain-containing protein)
- eps-8 (SAM domain-containing protein;SH3 domain-containing protein)
- erm-1 (Moesin/ezrin/radixin homolog 1)
- exc-5 (DH domain-containing protein)
- exc-9 (Cysteine-rich protein 1)
- F33H2.3 (Acidic leucine-rich nuclear phosphoprotein 32-related protein 1)
- flp-11 (SPLDEEDFAPESPLQ-amide)
- flp-22 (SPSAKWMRF-amide 3)
- folr-1 (FOLate Receptor homolog)
- frm-2 (Moesin/ezrin/radixin homolog 1)
- gap-3 (Ras-GAP domain-containing protein;SH2 domain-containing protein)
- gem-4 (Nicotinic receptor-associated protein 1)
- gly-2 (Alpha-1,6-mannosylglycoprotein 6-beta-N-acetylglucosaminyltransferase)
- gsp-1 (Serine/threonine-protein phosphatase PP1-alpha)
- hid-1 (Protein HID1)
- him-4 (EGF-like domain-containing protein;Ig-like domain-containing protein)
- hsp-43 (SHSP domain-containing protein)
- ida-1 (Receptor-type tyrosine-protein phosphatase-like ida-1)
- ifb-1 (Intermediate filament protein ifb-1)
- ifc-2 (IF rod domain-containing protein;Intermediate Filament, C;Intermediate filament protein ifc-2)
- ina-1 (Integrin alpha ina-1)
- inx-11 (Innexin;Innexin-11)
- itr-1 (Inositol 1,4,5-trisphosphate receptor itr-1)
- kal-1 (WAP-type 'four-disulfide core)
- kcc-2 (K+/Cl-Cotransporter)
- ldb-1 (LIM domain-binding protein 1;LIM interaction domain-containing protein)
- let-23 (Receptor tyrosine-protein kinase let-23;receptor protein-tyrosine kinase)
- let-413 (PDZ domain-containing protein;Protein Scribble homolog let-413)
- let-805 (Fibronectin type-III domain-containing protein;SHOCT domain-containing protein)
- lev-8 (AcetylCholine Receptor)
- lgc-55 (Ligand-Gated ion Channel)
- lim-6 (LIM/homeobox protein lim-6)
- lin-11 (Protein lin-11)
- lis-1 (Lissencephaly-1 homolog)
- maco-1 (Macoilin)
- mek-1 (Dual specificity mitogen-activated protein kinase kinase mek-1)
- mua-6 (Intermediate filament protein ifa-2)
- nas-21 (Zinc metalloproteinase-like protein nas-21)
- nas-22 (Zinc metalloproteinase nas-22)
- nas-5 (Zinc metalloproteinase nas-5)
- nck-1 (NCK (Non-Catalytic region of tyrosine Kinase) adaptor protein family)
- nex-1 (Annexin)
- nhr-40 (Nuclear hormone receptor family member nhr-40)
- nhr-60 (Nuclear hormone receptor family member nhr-60)
- nhr-67 (Nuclear hormone receptor family member nhr-67)
- nhr-69 (Nuclear hormone receptor family member nhr-69)
- nhx-3 (putative Na(+)/H(+) antiporter nhx-3)
- nlp-2 (Neuropeptide-Like Protein)
- nlp-7 (Neuropeptide-like protein 7)
- nsf-1 (Vesicle-fusing ATPase)
- nud-1 (Nuclear migration protein nudC)
- ocr-2 (Ion transport domain-containing protein)
- ocr-4 (Ion transport domain-containing protein)
- octr-1 (G-protein coupled receptors family 1 profile domain-containing protein)
- osm-9 (Ion transport domain-containing protein)
- pdi-6 (Protein disulfide-isomerase A6 homolog)
- pes-8 (Patterned Expression Site)
- pha-4 (Defective pharyngeal development protein 4)
- pix-1 (SH3 domain-containing protein)
- plc-3 (1-phosphatidylinositol 4,5-bisphosphate phosphodiesterase gamma plc-3)
- pnc-1 (nicotinamidase)
- pqbp-1.1 (WW domain-containing protein)
- ptc-3 (Protein patched homolog 3)
- rab-3 (Ras-related protein Rab-3)
- rbm-26 (C3H1-type domain-containing protein;RRM domain-containing protein)
- rege-1 (Endoribonuclease rege-1)
- rgef-1 (Ras guanyl-releasing protein 3)
- rrc-1 (GTPase-activating protein rrc-1)
- rund-1 (RUN domain-containing protein)
- sca-1 (Calcium-transporting ATPase)
- sek-1 (Dual specificity mitogen-activated protein kinase kinase sek-1)
- ser-1 (G-protein coupled receptors family 1 profile domain-containing protein)
- ser-2 (G-protein coupled receptors family 1 profile domain-containing protein;Tyramine receptor Ser-2)
- shn-1 (Protein shank)
- smf-1 (NRAMP-like transporter smf-1)
- smo-1 (Small ubiquitin-related modifier)
- snb-1 (Synaptobrevin-1)
- snt-1 (C2 domain-containing protein;Synaptotagmin-1)
- sqv-1 (UDP-glucuronate decarboxylase)
- sqv-4 (UDP-glucose 6-dehydrogenase)
- sra-9 (Serpentine receptor class alpha-9)
- srb-6 (Serpentine receptor class beta-6)
- sri-5 (Serpentine Receptor, class H;Serpentine Receptor, class T)
- stim-1 (Stromal interaction molecule 1)
- sur-5 (Acetoacetyl-CoA synthetase)
- syd-2 (Liprin-alpha)
- tag-52 (Putative protein tag-52)
- tag-77 (FYVE, RhoGEF and PH domain-containing protein tag-77)
- tbb-1 (Tubulin beta chain)
- tdc-1 (Tyrosine decarboxylase)
- ten-1 (EGF-like domain-containing protein;Teneurin-1;Tox-GHH domain-containing protein)
- uig-1 (PH domain-containing protein;Protein vav)
- unc-10 (Rab-3-interacting molecule unc-10)
- unc-104 (Kinesin-like protein unc-104)
- unc-108 (Ras-related protein Rab-2)
- unc-11 (Phosphatidylinositol-binding clathrin assembly protein unc-11)
- unc-18 (Acetylcholine regulator unc-18)
- unc-31 (Calcium-dependent secretion activator)
- unc-57 (Endophilin-A homolog)
- unc-64 (Syntaxin-1A homolog)
- unc-73 (CRAL-TRIO domain-containing protein;DH domain-containing protein;Rho guanine nucleotide exchange factor 26;Triple functional domain protein)
- vab-23 (C4H2-type domain-containing protein)
- Y18D10A.23 (Amino acid transporter transmembrane domain-containing protein)
- Y41D4A.4 (Transmembrane 9 superfamily member)
- zfp-2 (Zinc finger protein zfp-2)
- zmp-5 (Peptidase metallopeptidase domain-containing protein)

Identifier: WBbt:0008435
Parent terms: is a epithelial cell
Child terms with annotated genes: dorsal uterine cell (7); uterine toroidal epithelial cell (50); uterine seam cell (44); uterine-vulval cell (54)
